Organism: Homo sapiens
Source: miEAA, NPInter mature

microRNAs (1):
hsa-miR-15b-5p

microRNA set: CHPF
